lnc-LYZ-2
Homo sapiens, LncTarD

Negatively regulated targets (1):
- FUBP1 (far upstream element binding protein 1): Hepatocellular carcinoma, cell proliferation(+); PMID 33954195
